microRNA: hsa-miR-425-3p
Species: Homo sapiens
Database: DIANA-TarBase v9

Targets supported by CLASH (1):
ARID3A

Targets supported by HITS-CLIP (403):
PDGFA, ARHGAP32, LTBP3, SIMC1, RPL28, HBP1, MAP3K5, ZMYM4, PFKFB4, AMMECR1L, VMP1, MAGI1, KCNMA1, EHBP1, NUP88, PDE4B, NAP1L1, COLGALT1, PSMG2, SCN1A, ZC3H14, DLG1, PDXDC1, MAP4K3, RASSF4,
KPNB1, NFIL3, CHAD, RYR2, ZSCAN20, NONO, AUTS2, MCM4, KSR1, NAE1, NCOR1, MIGA1, CCNE1, CDH2, STIL, ENSG00000288695, SMURF1, BBS2, NPTN, EFCAB14, PNISR, SMARCC1, PEX5L, SUMF2, SRPK1,
PDZRN3, TMPO, FERMT2, PPP1R8, GGNBP2, ARHGDIA, SEMA4G, HS3ST4, UBR5, TOP2B, SRD5A3, RBM5, RAB8A, CARF, OXSR1, EPHX2, PNMA8C, ZBTB34, CTR9, STAT1, PHF20, ZMIZ1, SKP1, INO80, RPL19,
RIC8B, BMP2K, SLC46A3, ANKFY1, VEGFA, BIRC6, MCF2L2, RFX3, SMG6, TLCD3A, KIF15, NCAM2, KLHL7, CAT, MAP4K5, BRF2, KYAT3, MAGI3, MLC1, EIF4EBP1, SGPL1, HERC2, MKLN1, RFX1, SLC24A3,
VRK1, BMERB1, TC2N, GAD2, DNAJC8, ABHD17B, ALAD, DAAM2, CHPF, MTF2, PTPDC1, CLCN3, PLEKHM1, DCPH1, PNN, PTEN, ADAM22, CPA4, TEX2, MAP4K4, FLNA, IRS2, SCIN, JAKMIP1, GREB1,
RASA1, TTN, SYDE2, BTBD7, FEM1B, RBM25, PI4KA, NAT10, RRM1, MNAT1, SYT11, DLD, PRKCA, ENSG00000272772, CHD9, SDC3, NALF2, INTS2, ZBTB33, ENSG00000255339, TPP2, ARRDC4, PLS3, ENSG00000285827, CHMP5,
BRD3, USP7, TFG, EPRS1, FAT4, DAZAP1, PLXNC1, MIEF1, GPBP1L1, RTL5, BMPR2, PALM2AKAP2, RRAGD, WWP2, SULT4A1, EPB41L1, PCDHGC3, IDS, GRK2, ERGIC3, CPEB3, NDUFB8, MED31, EWSR1, MAPKAPK5,
COL5A2, LONRF2, ADD2, PIAS2, GREB1L, SCAF11, USP47, SOS1, MYCBP2, CTNND1, DLGAP1, USP8, TNIP1, ASH1L, DENND2C, GPHN, IDE, FAT1, PCDHGA10, NRP2, ERLIN1, MNT, ERLEC1, TIA1, POGZ,
PHPT1, UBA2, UBR2, PARN, SRCAP, LEO1, ACER2, BHLHE40, MEN1, NCOA6, CHEK2, CBX1, DDX18, PHF11, RNF19A, NFIA, KLHL22, ANKZF1, ABCB1, HEXIM2, GDI1, RNF150, ATG2B, RPL13A, PFKFB3,
MIER3, PURB, GLS, TET3, TSPAN7, GABRA5, RBM12, ADGRL3, PHLPP1, GSPT1, IMP3, PRICKLE2, PIK3R4, FN1, EPS15L1, CAND1, ENTPD4, TNFSF10, ALCAM, BCAR1, MLH3, OSGIN2, NTRK3, PAK2, SV2B,
PTP4A2, GPD1L, IRX3, DIAPH3, DHX29, MORC3, ARL8B, EPHB1, TUBGCP2, STAT4, LMBRD2, ARL5B, COL5A1, PRKAA1, NUB1, CYB5R1, PRKDC, LAMB1, FTCDNL1, RNMT, GAN, XPO5, AK5, PLD5P1, HNRNPH3,
KMT2B, ASCC3, ATP9A, PALS1, CCT2, CAMTA1, ZCCHC24, DYNC2H1, AHCTF1, ENSG00000250349, TMEM33, PTPN1, GNAI2, KIF5C, SRSF7, AMN1, RTL8C, USP31, FAM89B, DOCK4, RSF1, ARRDC3, ELAC2, LAMP2, DCX,
PTPRJ, ZEB2, MAPRE2, MYH14, ACSL3, ETS1, PSD, GFM1, TOM1L2, KDM3B, PDGFRA, GSR, ADRB2, ADNP2, XRN1, VPS50, DPP6, NEUROD6, ENSG00000289720, DYNLRB1, TMX2-CTNND1, FBXO9, LRIF1, VCPIP1, ARSL,
NT5C2, POLR3B, RALGAPB, ADGRL2, HNRNPUL1, ZBTB14, ENSG00000282034, FLRT1, PTAFR, RPL6, SORT1, DOCK11, MTHFD1, TENM2, CASC3, LPCAT3, ABCD2, DNMT3A, PSMD1, PTK2, SLC17A5, FMNL2, ZFY, MINAR1, GABRG2,
GPR21, GGA2, SF3B1, ATP8A2, SPATS2L, ZNF106, SORL1, ENSG00000241489, FUT8, C1S, CNTN1, CRBN, RHOBTB3, KBTBD4, ACTR8, SLF2, IL13RA1, ZNRD2, EPHA4, YIPF2, LCOR, DENND5A, EIF2AK4, PSMD3, SYNE1,
TCERG1, PKD1, XK, FARP1, PLCB1, NUMB, SRGAP3, PRKCB, PDLIM5, SDCBP, AP3M1, JADE1, LACTB, MACF1, COL4A1, CCNT2, RAB6D, MAN1A2, ENSG00000256500, VWA8, DPYSL3, NDUFA1, SRPK2, H4C2, TFDP2,
ATG4B, AIG1, LGALSL

Targets supported by HITS-CLIP, PAR-CLIP (59):
ABCA3, APP, ATP2A2, ATP6AP2, CALR, CDK12, CLTC, CSE1L, DDX24, DDX5, DYNC1H1, EIF3F, EIF4G2, FAM171B, FKBP1C, FOXK2, FXR2, GAPVD1, GNA13, GPRC5A, HACD3, HIPK2, HNRNPA0, HSP90AB1, HUWE1,
IGF2BP2, KIF1B, KMT2A, KMT2C, KPNA6, MAP3K20, MARCHF7, MSL1, MTMR2, MYBL1, NGEF, NOTCH2, PAFAH1B1, PAPOLA, PIGU, PKM, PTPRF, RAB7A, RBM23, REV3L, SCD, SLC7A5, SSRP1, THBS1, TJP1,
TKT, TMED2, TMEM9, UBAP2L, VAT1, VCP, ZBTB43, ZC3H13, ZFR

Targets supported by PAR-CLIP (563):
WNK2, COX6C, TOMM40, SDC4, MPI, HMG20B, CDCA5, UBTF, TSC1, ETV3, INTS5, STMN1, CSTF2T, NR1D1, MBD2, H2BC4, PSMA5, PIGG, SMARCC2, CHEK1, RRAGC, H1-0, RBM47, EEF1G, MKNK2,
POU2F1, EPHX1, TRIP12, KDM6A, NPLOC4, TXNIP, ARF3, TBKBP1, CHD7, PI4K2A, SLC7A1, NELFA, LPP, KLF13, BBS10, CSNK1E, CPNE8, AHNAK, GSE1, H2AC25, IFNAR1, ILRUN, ZFP36L1, RRAS, PGM1,
AAR2, CD81, SECISBP2, ARHGAP5, PPRC1, G3BP1, ADAM15, FAM120A, LCLAT1, NHP2, NFIB, EPC2, HAPSTR1, SLCO4A1, CCR5, CDK13, DEGS1, GALNT1, WIPF2, TMT1A, SCYL1, NDUFA2, BTG2, GLCCI1, SUPT5H,
DGCR2, H2AC4, HSPA9, RPL23, ARB2A, WDR26, ABHD2, UHMK1, PLEC, ECE1, ME2, DCTN6, BCLAF1, MPRIP, JMJD1C, CCDC6, SRRM2, AKT1, YIPF6, SECTM1, CKAP4, PIP5K1C, LDHB, VPS13D, SON,
FASN, H2AC8, RNF217, MT-CO1, CYB5R3, USP34, TESK1, IRF8, CNOT6, STARD9, ST3GAL1, RER1, EDF1, COQ9, TMEM97, ITPK1, CPSF6, SESN3, KLF6, ENO1, DENND6A, AP3D1, EMC7, MLF2, RPS4X,
GTF2A1, COPS7B, PDE8A, CBX5, PPP4R1, SLC23A2, RLIM, GID4, FCHO1, DYRK3, ITPKB, CLCN2, INPP1, DDX52, GYS1, ANK1, SAV1, TTPAL, KLHL12, PRRC2B, PHC3, MIDN, XPR1, B4GALT1, DOK3,
SAFB2, TSKU, PSMC4, ABL1, BTBD3, PHLDB2, PLCB3, CKAP5, SH3BP4, NR4A1, MRC2, GGCX, ATPAF1, ADIPOR1, RAB6A, NSD3, SIK1, RAD1, RAD54L2, SRRM1, CDK6, UBE2E1, SEPHS2, EHMT2, ITPR1,
MADD, SKA2, TFAP2A, SSR3, CARM1, BTNL9, DCAF10, TRIM33, MTCH1, METTL25B, CIT, RPS21, CRTAP, LRRC1, SSU72, LMBR1L, SKIC2, WDR18, AAAS, RGS2, FZD3, ARIH1, UBC, PPP1CC, CTBP1,
RARS1, DERL1, TP53INP2, NFKBIA, CDK4, MAP1B, ETHE1, HDAC7, LRRC58, CSRNP2, ARHGAP45, SLC41A1, VWA1, TINAGL1, RIC1, HNRNPAB, BCL7B, TRIM38, FOSL2, PUM1, MBNL1, SRSF1, TAF6, OAS3, RPUSD2,
DCAF5, SERF2, HOXA3, LRRC8B, MRGBP, MALT1, RPL15, POLR1C, ZFP36, NSD1, PDIA6, RPTOR, H2AC14, SOX4, AP1M2, JMJD6, MPP2, NAA50, EIF4G3, KLHL28, PDZD8, TMEM39A, ZMYND8, ZIC5, LARP1,
SCAF1, PBDC1, SLC35E1, DHCR24, PRR14L, CYB561D2, NRAS, ZNF451, RIMOC1, NDRG1, STX1B, RAB1A, SUB1, YAP1, RPL11, MYEOV, SMIM7, BEX3, TAB2, NUP210, MYB, PRPF19, OTUD7B, DCTN2, ATP1A1,
TEF, ZNF827, PSME2, DGKA, PANK3, KLK5, DEDD, NRBP1, HEBP2, C6orf62, CDH1, NHLRC2, SLC1A5, PELI2, SETD7, MXI1, ZFC3H1, RBM42, BLCAP, EPHB4, MACC1, RNASEK-C17orf49, MMP13, PCBP2, PATJ,
KMT2D, DLC1, SNRNP200, SLC25A12, AUP1, RTTN, APOBEC3G, MAPKAPK2, RNF44, HACD2, API5, NR2C1, SIAH2, CSNK1A1, GLI2, ARHGAP6, B3GNT2, CHAMP1, PTGES3, EP300, AMIGO2, STK38L, MT-CO3, ANPEP, CENPB,
MRPL11, H4C3, MRPL19, UBR4, ANGEL2, CALM2, GORASP1, MEX3A, FAM168B, ACTG1, KBTBD2, ZNF574, ZNF708, STAT3, CAV1, BMI1, PTBP1, VOPP1, DONSON, PRRC2A, GTF3C2, MFN1, CHERP, EID1, EPAS1,
KPNA2, UBE2K, CASP7, MEPCE, ANKRD40, MLLT1, MOSMO, PSEN1, IP6K1, VAMP2, IMPDH2, MDM2, CRIM1, LDHA, NCSTN, ZFYVE26, ZNF341, CD48, DHX38, ADD3, PLK1, TBC1D14, POLR3H, RAN, VSTM2L,
RAB40C, RPS6KA4, NRSN2, CTSA, LOC112694756, AQR, GPR137B, KMT5A, NRBF2, RPL12, EPC1, TRAF3, AMOTL2, PLEKHM2, PXDN, MAGEF1, SLCO5A1, PIM1, ARPC3, EXTL3, GATAD2B, GAB1, DNAJB1, OAZ1, PRNP,
SUCLG2, SRRT, NFE2L1, RPS6, APH1A, TCF20, MPC2, CINP, SPEN, KIAA0232, YWHAB, NCAPD2, SACS, GNS, SZRD1, SLC19A1, DLG5, C1QL3, AP1M1, SEC16A, SLC12A3, WDR73, NRP1, TSPAN4, B4GALNT4,
DMAC2, LIN7C, MAP4, ZYX, SLC44A4, SCAMP3, GMEB1, SLC35B2, P4HB, SAMD4B, TRAM1, FADS2, PRDX6, TRA2A, PPT1, MGAT1, HDGF, ACTN4, TRAPPC4, SACK1H, TMEM39B, SETD2, MTPN, SERP1, REEP3,
ENSG00000286235, BCL9L, HASPIN, CXCL8, MAZ, ESYT1, PPM1G, RC3H2, KCTD2, FOXK1, RBM39, BAZ2A, SERPINB10, SNRPA, CEBPB, ADNP, SMG1, KLHL15, IRF6, TRPS1, PPP1R10, EIF3A, RARG, LRCH4, TBC1D31,
SUN1, OAZ2, INF2, DUSP16, CREBBP, ADH5, SLC25A5, VCL, EDIL3, DDX47, TSN, SMURF2, GM2A, CCT8, BCORL1, MRPL15, LMNA, FHIP2A, ANP32A, WAC, F11R, NARS1, CHFR, DDAH1, LRRC47,
PPP2R1B, H2AC6, ISG20L2, RPL31, MATR3, G6PD, GTF3C5, DHX15, WDR33, WDR45B, SFPQ, TOR2A, CCT7, BRWD3, TRIB1, HNRNPL, SDF2L1, AHSA1, ENSG00000263020, H2AC17, ARID1A, WDR1, PHB2, ULK1, PPP1CB,
C3orf52, FBRS, ANKH, NOLC1, IL17RB, MPDU1, PUF60, GSK3A, PSME3, H2AC11, RAB11A, NCK2, DTYMK, GDPD1, SIX1, CYTH3, DNAH3, NUP98, POU2F2, SMG8, ANO8, SYNGAP1, GUCY1B1, IER3, DENND4B,
CRTC2, BPTF, BSCL2, WEE1, SACK1G, ATP1B1, FBXL22, ANKRD52, TRAPPC3, ASS1, TSEN34, SMAD3, PPA1

Targets supported by qCLASH (3):
- HIC1 (HIC ZBTB transcriptional repressor 1)
- COL6A1 (collagen type VI alpha 1 chain)
- EGR1 (early growth response 1)
